Organism: Drosophila melanogaster
Source: Gene Ontology annotations
Aspect: molecular function
Evidence codes: IBA biological aspect of ancestor; IEA electronic annotation; ISS sequence or structural similarity

Genes annotated directly (5):
- CG4098 (uncharacterized protein): enables, IEA; ISS; IBA
- CG42813 (uncharacterized protein): enables, IEA
- CG42814 (uncharacterized protein): enables, IEA
- CG8128 (uncharacterized protein): enables, IBA
- spd-2 (spindle defective 2): enables, IEA; IBA

GO term: ADP-ribose diphosphatase activity
Catalysis of the reaction: ADP-ribose + H2O = AMP + D-ribose 5-phosphate.
Identifier: GO:0047631
Synonyms: adenosine diphosphoribose pyrophosphatase activity; ADPR-PPase activity
Parent terms: is a pyrophosphatase activity
